Wolcott-Rallison syndrome
Caenorhabditis elegans, Alliance of Genome Resources disease annotations

A syndrome that is characterized by permanent neonatal diabetes mellitus with multiple epiphyseal dysplasia, osteoporosis, growth retardation and frequently hepatic and renal dysfunction that has material basis in homozygous mutation in the eukaryotic translation initiation factor 2 alpha kinase 3 (EIF2AK3) gene on chromosome 2p11.2.

Identifier: DOID:0090060
Synonyms: EIF2AK3-related condition; IDDM-MED syndrome; multiple epiphyseal dysplasia with early-onset diabetes mellitus; Wolcott-Rallison dysplasia
Parent terms: is a autosomal recessive disease; is a syndrome; is a osteochondrodysplasia; is a type 1 diabetes mellitus
Evidence codes: IEA electronic annotation

Associated genes (1):
- pek-1 (Eukaryotic translation initiation factor 2-alpha kinase pek-1): implicated via orthology, IEA based on EIF2AK3 (Hsa), Eif2ak3 (Mmu)
